Lyme disease
Mus musculus, Alliance of Genome Resources disease annotations

A primary bacterial infectious disease that results in infection, has material basis in Borrelia burgdorferi, which is transmitted by blacklegged tick (Ixodes scapularis) or transmitted by western blacklegged tick (Ixodes pacificus). The infection has symptom fever, has symptom headache, has symptom fatigue, and has symptom skin rash called erythema migrans. If left untreated, infection can spread to joints, the heart, and the nervous system.

Identifier: DOID:11729
Synonyms: Bannwarth syndrome; Bannworth's syndrome; Lyme arthritis; Lyme borreliosis; neuroborreliosis; neurological Lyme disease
Parent terms: is a primary bacterial infectious disease; is a Tick-Borne Diseases; is a Borrelia Infections
Evidence codes: IEA electronic annotation

Associated genes (7):
- Ccl12 (C-C motif chemokine ligand 12): marker via orthology, IEA based on CCL2 (Hsa)
- Ccl2 (C-C motif chemokine ligand 2): marker via orthology, IEA based on CCL2 (Hsa)
- Ccl20 (C-C motif chemokine ligand 20): marker via orthology, IEA based on CCL20 (Hsa)
- Cd40 (CD40 antigen): marker via orthology, IEA based on CD40 (Hsa)
- Cd40lg (CD40 ligand): marker via orthology, IEA based on CD40LG (Hsa)
- Il1b (interleukin 1 beta): implicated via orthology, IEA based on Il1b (Rno)
- Plaur (plasminogen activator, urokinase receptor): marker via orthology, IEA based on PLAUR (Hsa)
